Gene set: Brain Infarction
Species: Homo sapiens
Database: Harmonizome dataset CTD Gene-Disease Associations
Link: http://ctdbase.org/detail.go?type=disease&acc=MESH:D020520
Set type: disease
Association: gene-disease associations by manual literature curation
Measurement: association by literature curation

Genes (164):
FGF2, SIRT1, CYBB, GPR17, PLAT, BAX, CASP3, RELA, BCL2, CAT, TNF, MAPK1, JUN, IL6, PTGS2, AKT1, NFKBIA, CYP3A4, MAPK3, ABCB1, COL1A1, CCL2, ACTA2, NFKB1, PARP1,
IFNG, NOS2, CASP7, FOS, CDKN1B, CXCL8, VEGFA, SOD2, EGR1, IL1B, TP53, HMOX1, MMP9, GSK3B, MMP2, TGFB1, MAPK8, FASLG, TNFSF10, CCND1, BCL2L1, F3, IL10, ICAM1, DIABLO,
BECN1, COL1A2, CASP8, SELP, XIAP, KCNH2, VCAM1, MYC, CFLAR, SOD1, CCND3, PECAM1, PCNA, CXCL10, AKT2, SERPINE1, HIF1A, STAT3, FAS, CCNA2, CASP9, CDKN1A, MAPK14, TNFRSF10B, BDNF,
PPARG, GFAP, GPX1, F2, NOS3, IL4, MTOR, MAP1LC3B, CASP12, BIRC5, MAP2K1, PTEN, GJA1, MCL1, RB1, GSTP1, BBC3, ALDH1A1, CYBA, RAC1, MDM2, SCD, BIRC2, CD40LG, NFE2L2,
EDN1, CDK2, E2F1, EIF4E, ATF3, AGT, EGFR, CYP2C9, CDK1, IL4R, S100A4, RAF1, TIMP1, HBA1, TNFRSF1B, ATF2, LMNA, FSHB, TAGLN, H2AX, IL18, IRF9, BAD, CYP2C19, APOE,
FOXO3, NPPA, CALD1, PDGFB, PLA2G4A, CASP6, CDK4, HSPB1, IL2, PTK2, POR, LHB, TERT, BCL2L11, MPO, IGF1, ITGAM, PRL, DDIT3, COL3A1, DRD2, TXNRD1, CYP2D6, TGFB2, EIF4EBP1,
FN1, WT1, MAD2L1, MAPT, ABCC1, FBXO32, DES, CAV1, UCP2, MMP3, SLC22A7, IGFBP4, CXCL1, LEP
